RNA-DNA hybrid ribonuclease activity
Canis lupus familiaris, Gene Ontology annotations

Catalysis of the endonucleolytic cleavage of RNA in RNA-DNA hybrids to 5'-phosphomonoesters.

Identifier: GO:0004523
Synonyms: calf thymus ribonuclease H activity; ribonuclease H activity; RNase H activity
Parent terms: is a RNA endonuclease activity producing 5'-phosphomonoesters, hydrolytic mechanism
Aspect: molecular function
Evidence codes: IBA biological aspect of ancestor; IEA electronic annotation

Genes annotated directly (4):
- RNASEH2A (ribonuclease H2 subunit A): enables, IEA
- NYNRIN (NYN domain and retroviral integrase containing): enables, IEA
- RNASEH1 (ribonuclease H1): enables, IEA; IBA
- FEN1 (flap structure-specific endonuclease 1): enables, IBA; IEA
